Set: Ig V-set
Species: Homo sapiens
Database: Enrichr library Pfam InterPro Domains
Set type: genes whose proteins contain a domain or belong to a family
Resource: ftp://ftp.ebi.ac.uk/pub/databases/interpro/

Genes (154):
TREM2, BTN2A2, CHL1, KIRREL3, SIRPG, VPREB3, CD8A, SIGLEC6, NCR2, PILRA, CD300E, CD274, PSG2, CD300LD, SIRPB2, CD300LG, TREML4, SIGLEC1, BTN3A1, VSIG4, CADM3, PIGR, BCAN, NPHS1, PSG5,
PSG1, SIGLEC15, NCR3, HEPACAM2, NECTIN2, CEACAM8, SIGLEC14, ICOSLG, CD7, CADM2, BTN3A3, CD33, NECTIN4, JAML, CD2, CTLA4, SIGLEC10, KIRREL2, CEACAM4, IGSF9, PSG9, PVR, SIRPA, MOG, LAG3,
PTGFRN, TREML1, CD276, CD79B, VSIG1, SIRPB1, CSF1R, FCAMR, CEACAM1, TAPBPL, HAVCR2, IGSF3, CD300A, VCAM1, CEACAM5, VSIG2, SCN4B, MPZL3, IPR013106, BTNL8, HAPLN1, ERMAP, VSIR, TIMD4, HSPG2,
BTN1A1, VSTM1, CD86, CD300LB, GPA33, MXRA8, SCN3B, CD8B, VPREB1, CD83, BCAM, CD80, PSG7, JAM2, HAVCR1, OPCML, PILRB, IL18R1, SLAMF7, JAM3, PDCD1, MAG, BTNL2, CEACAM19, CEACAM16,
VCAN, IGSF11, FLJ20674, ESAM, CRTAM, BTN2A3P, TIGIT, HAPLN2, MPZL2, SCN2B, SIGLEC5, BTNL3, IGSF8, ILDR2, SIGLEC8, KDR, SIGLEC12, VTCN1, HHLA2, IGSF6, BTNL9, KIRREL1, CXADR, MPZL1, NECTIN3,
TREM1, NECTIN1, CD101, IGSF9B, SIGLEC9, CD226, CD79A, CD96, CEACAM7, VSIG8, CADM4, HAPLN4, SEMA3D, PSG6, SIRPD, SIGLEC7, CD300C, TREML2, BTN2A1, PSG3, PSG8, HAPLN3, HEPACAM, CLMP, CADM1,
BTN3A2, F11R, CEACAM21, FCRL2
